Structure: rhombomere 6 marginal layer
Species: Mus musculus
Database: Alliance of Genome Resources curated wild-type expression
Identifier: EMAPA:16957
Parent terms: is a rhombomere marginal layer; part of rhombomere 6 lateral wall
Aspect: anatomical structure

Genes expressed here (1):
- Hoxb1 (homeobox B1): (TS18, knock-in reporter) PMID:11076756
